Dendritic cell, Prostate
Mus musculus, CellMarker 2.0

Cell Ontology: CL:0000451
Papers: Regenerative potential of prostate luminal cells revealed by single-cell analysis. Science (New York, N.Y.) 2020 (PMID 32355025)
Tissue: Prostate
Condition: normal

Marker genes (1):
- Xcr1 (chemokine (C motif) receptor 1): experiment (PMID 32355025)
